Organism: Mus musculus
Source: miEAA, miRWalk GO mature

microRNAs (3):
mmu-miR-181b-5p, mmu-miR-425-5p, mmu-miR-9-5p

microRNA set: GO0033177 proton transporting two sector atpase complex proton transporting domain
